# endoplasmic reticulum-Golgi intermediate compartment organization

Organism: Gallus gallus
Source: Gene Ontology annotations
Aspect: biological process
Evidence codes: IEA electronic annotation

A process that is carried out at the cellular level which results in the assembly, arrangement of constituent parts, or disassembly of the endoplasmic reticulum (ER)-Golgi intermediate compartment.

Genes annotated directly (1):
- STX17 (syntaxin 17): involved in, IEA

Identifier: GO:0097111
Synonyms: endoplasmic reticulum-Golgi intermediate compartment organisation; ER-Golgi intermediate compartment organization; ERGIC organization
Parent terms: is a organelle organization
